Organism: Rattus norvegicus
Source: Reactome, Enrichment Map gene sets
Note: members projected from human orthologs

Genes (9):
Tfap2a, Kctd1, Ube2i, Tfap2b, Tfap2e, Wwox, Tfap2d, Tfap2c, Sumo1

Pathway: Negative regulation of activity of TFAP2 (AP-2) family transcription factors
Identifier: R-RNO-8866904.1
